Fibrous Meningioma
Homo sapiens, DisGeNET, all sources

UMLS: C0334606
Class: Neoplastic Process

Score 0.3 or more (12):
AKT1, ALAD, CST3, CSTB, CTSL, HES1, NF2, PGR, PTEN, SMO, MLLT10, BAP1

Score below 0.1, mostly text-mined (3):
DMD, RAMP1, EGFL6
